# Diaminopropiophenone

Organism: Homo sapiens
Source: DSigDB
Evidence: text mining of abstracts

Genes named with it (1):
- MAOB (monoamine oxidase B): PMID 22547660, 19883764, 19883764, 22436387, 22436387, 24373881
